Signature: Lymphoma_DiLisio10_232genes
Species: Homo sapiens
Database: GeneSigDB
Description: Table S3.Negative genes (246) in MCL cases Results of SAM analysis of all HumanmiRNAs (470 miRNAs) in tumor samples. Columns indicate Gene ID  ranking score  global magnitude of change  and probability (FDR).
Tissue: Lymphoma
Study organism: Human
Platform: miRNA Array
Source paper: PMID 20485376, TableS31

Genes (216):
MIR520F, MIR19A, MIR186, MIR431, MIR196A1, MIR302A, MIR377, MIR548B, MIR296, MIR646, MIR454, MIR128-1, MIR520D, MIR323A, MIR140, MIR149, MIR449B, MIR503, MIR302B, MIR192, MIR202, MIR378A, MIR552, MIR221, MIR200B,
MIR506, MIR539, MIR20A, MIR100, MIR585, MIR301A, MIR1-1, MIR30C1, MIR497, MIR508, MIR325, MIR652, MIR422A, MIR101-1, MIR518E, MIRLET7F1, MIR21, MIR502, MIR561, MIR141, MIR328, MIRLET7D, MIR658, MIR127, MIR145,
MIR644A, MIR218-1, MIR323B, MIR214, MIR365A, MIR215, MIR299, MIR7-1, MIR125B1, MIR649, MIR519C, MIR129-1, MIR595, MIR148A, MIR628, MIR532, MIR30A, MIR135B, MIRLET7C, MIR99A, MIR340, MIR34C, MIR18A, MIR550A1, MIR526A1,
MIR545, MIR92B, MIR27A, MIR655, MIR197, MIR103A1, MIR143, MIR29A, MIR484, MIR382, MIR573, MIR23B, MIR150, MIR451A, MIR204, MIR199B, MIR138-1, MIR542, MIR142, MIR200A, MIR624, MIR590, MIR324, MIR194-1, MIR455,
MIR107, MIRLET7I, MIR342, MIR15B, MIR206, MIR151A, MIR181A1, MIR574, MIR24-1, MIR557, MIR224, MIR335, MIR23A, MIR98, MIR30E, MIR638, MIR193A, MIR620, MIR520C, MIR663A, MIR379, MIR598, MIR521-1, MIR769, MIR33A,
MIR133A1, MIR126, MIR136, MIR199A1, MIR9-1, MIR203A, MIR337, MIR571, MIR564, MIR500A, MIR381, MIR27B, MIR217, MIR22, MIR491, MIR553, MIR520G, MIR29B1, MIR551B, MIR505, MIR200C, MIR147A, MIR604, MIR146B, MIR196B,
MIR222, MIR519E, MIR10B, MIR361, MIR152, MIR614, MIR95, MIR504, MIR195, MIR518F, MIR132, MIR499A, MIR130A, MIR582, MIR26B, MIR520H, MIR28, MIR10A, MIR148B, MIR185, MIR302D, MIR429, MIR31, MIR374A, MIRLET7E,
MIR320A, MIRLET7A1, MIR449A, MIR548D1, MIR205, MIRLET7G, MIR362, MIR517B, MIR556, MIR586, MIR367, MIR424, MIR523, MIR122, MIR515-2, MIR219A1, MIR516A1, MIR650, MIR450A1, MIR411, MIR612, MIR30B, MIR133B, MIR641, MIR485,
MIR99B, MIR30D, MIR223, MIR326, MIR425, MIR660, MIR139, MIR339, MIR575, MIR376C, MIR32, MIR125A, MIR26A1, MIR191, MIR629, MIR802
